Estrone sulfate
Homo sapiens, DSigDB

Evidence: approved drug, PubChem bioassay activity

Targets (1):
- SLCO2B1 (solute carrier organic anion transporter family member 2B1): Km 38.24 uM
